Set: CD8-positive, Alpha-Beta Memory T cell - Thoracic Thymus
Species: Homo sapiens
Database: Enrichr library HuBMAP ASCTplusB augmented 2022
Set type: marker genes of a cell type
Resource: https://hubmapconsortium.github.io/ccf-asct-reporter/

Genes (107):
- ADAMTS17 (ADAM metallopeptidase with thrombospondin type 1 motif 17)
- ADAMTS7P1 (ADAMTS7 pseudogene 1)
- ADGRE1 (adhesion G protein-coupled receptor E1)
- ANAPC1P1 (ANAPC1 pseudogene 1)
- AOAH (acyloxyacyl hydrolase)
- AQP3 (aquaporin 3 (Gill blood group))
- CALN1 (calneuron 1)
- CCL4 (C-C motif chemokine ligand 4)
- CCL5 (C-C motif chemokine ligand 5)
- CCR12P (C-C motif chemokine receptor 12, pseudogene)
- CD2 (CD2 molecule)
- CD27 (CD27 molecule)
- CD28 (CD28 molecule)
- CD3D (CD3 delta subunit of T-cell receptor complex)
- CD3G (CD3 gamma subunit of T-cell receptor complex)
- CD8A (CD8 subunit alpha)
- CD8B (CD8 subunit beta)
- CEBPE (CCAAT enhancer binding protein epsilon)
- CPLX1 (complexin 1)
- CRTAM (cytotoxic and regulatory T cell molecule)
- CST7 (cystatin F)
- DENND2D (DENN domain containing 2D)
- ELOVL4 (ELOVL fatty acid elongase 4)
- EPHX2 (epoxide hydrolase 2)
- FAAH2 (fatty acid amide hydrolase 2)
- FCER1G (Fc epsilon receptor Ig)
- GBP2 (guanylate binding protein 2)
- GCNT4 (glucosaminyl (N-acetyl) transferase 4)
- GIMAP1 (GTPase, IMAP family member 1)
- GIMAP4 (GTPase, IMAP family member 4)
- GNG4 (G protein subunit gamma 4)
- GNLY (granulysin)
- GPR171 (G protein-coupled receptor 171)
- GZMA (granzyme A)
- GZMK (granzyme K)
- GZMM (granzyme M)
- HCST (hematopoietic cell signal transducer)
- HKDC1 (hexokinase domain containing 1)
- HPGD (15-hydroxyprostaglandin dehydrogenase)
- IL18RAP (interleukin 18 receptor accessory protein)
- IL2RB (interleukin 2 receptor subunit beta)
- JAML (junction adhesion molecule like)
- KLRB1 (killer cell lectin like receptor B1)
- KLRC4-KLRK1 (KLRC4-KLRK1 readthrough)
- KLRG1 (killer cell lectin like receptor G1)
- LAG3 (lymphocyte activating 3)
- LAT (linker for activation of T cells)
- LAYN (layilin)
- LYAR (Ly1 antibody reactive)
- LYPD3 (LY6/PLAUR domain containing 3)
- MAOB (monoamine oxidase B)
- MCHR1 (melanin concentrating hormone receptor 1)
- MPZL2 (myelin protein zero like 2)
- NELL2 (neural EGFL like 2)
- NKG7 (natural killer cell granule protein 7)
- NLGN4X (neuroligin 4 X-linked)
- OASL (2'-5'-oligoadenylate synthetase like)
- OLFM2 (olfactomedin 2)
- PDCD1 (programmed cell death 1)
- PLEKHB1 (pleckstrin homology domain containing B1)
- PLXDC1 (plexin domain containing 1)
- PRF1 (perforin 1)
- PTGDR (prostaglandin D2 receptor)
- RGCC (regulator of cell cycle)
- S100B (S100 calcium binding protein B)
- SH2D2A (SH2 domain containing 2A)
- SIRPG (signal regulatory protein gamma)
- SLC7A3 (solute carrier family 7 member 3)
- TIGIT (T cell immunoreceptor with Ig and ITIM domains)
- TMIGD2 (transmembrane and immunoglobulin domain containing 2)
- TNFRSF18 (TNF receptor superfamily member 18)
- TNFRSF9 (TNF receptor superfamily member 9)
- TNFSF14 (TNF superfamily member 14)
- TPRG1 (tumor protein p63 regulated 1)
- TRAV19 (T cell receptor alpha variable 19)
- TRAV29DV5 (T cell receptor alpha variable 29/delta variable 5)
- TRAV41 (T cell receptor alpha variable 41)
- TRBV12-4 (T cell receptor beta variable 12-4)
- TRBV14 (T cell receptor beta variable 14)
- TRBV15 (T cell receptor beta variable 15)
- TRBV18 (T cell receptor beta variable 18)
- TRBV19 (T cell receptor beta variable 19)
- TRBV2 (T cell receptor beta variable 2)
- TRBV20-1 (T cell receptor beta variable 20-1)
- TRBV21-1 (T cell receptor beta variable 21-1 (pseudogene))
- TRBV23-1 (T cell receptor beta variable 23-1 (non-functional))
- TRBV27 (T cell receptor beta variable 27)
- TRBV29-1 (T cell receptor beta variable 29-1)
- TRBV3-1 (T cell receptor beta variable 3-1)
- TRBV30 (T cell receptor beta variable 30)
- TRBV4-1 (T cell receptor beta variable 4-1)
- TRBV5-1 (T cell receptor beta variable 5-1)
- TRBV5-6 (T cell receptor beta variable 5-6)
- TRBV6-1 (T cell receptor beta variable 6-1)
- TRBV6-2 (T cell receptor beta variable 6-2)
- TRBV6-5 (T cell receptor beta variable 6-5)
- TRBV7-6 (T cell receptor beta variable 7-6)
- TRBV7-8 (T cell receptor beta variable 7-8)
- TRBV7-9 (T cell receptor beta variable 7-9)
- TRBV9 (T cell receptor beta variable 9)
- TYROBP (transmembrane immune signaling adaptor TYROBP)
- UBASH3A (ubiquitin associated and SH3 domain containing A)
- UNC45B (unc-45 myosin chaperone B)
- VIPR2 (vasoactive intestinal peptide receptor 2)
- XCL1 (X-C motif chemokine ligand 1)
- XCL2 (X-C motif chemokine ligand 2)
- ZNF683 (zinc finger protein 683)
